# Serum Sickness

Organism: Homo sapiens
Source: Rat Genome Database disease ontology annotations
Evidence codes: EXP inferred from experiment

Immune complex disease caused by the administration of foreign serum or serum proteins and characterized by fever, lymphadenopathy, arthralgia, and urticaria. When they are complexed to protein carriers, some drugs can also cause serum sickness when they act as haptens inducing antibody responses.

Genes annotated directly (1):
- ALB (albumin): EXP from CTD PMID:350256

Identifier: DOID:9005818
Synonyms: Serum Sicknesses
Parent terms: is a hypersensitivity reaction type III disease; is a Drug Eruptions
